GO term: regulation of heart morphogenesis
Species: Rattus norvegicus
Database: Gene Ontology annotations
Description: Any process that modulates the frequency, rate or extent of heart morphogenesis.
Identifier: GO:2000826
Parent terms: is a regulation of animal organ morphogenesis
Regulates: regulates heart morphogenesis
Child terms with annotated genes: heart induction (8)
Aspect: biological process
Evidence codes: ISO sequence orthology

Genes annotated directly (1):
- Smo (smoothened, frizzled class receptor): involved in, ISO

Further genes annotated to more specific terms (8):
- Gata5 (GATA binding protein 5)
- Dkk1 (dickkopf WNT signaling pathway inhibitor 1)
- Mesp1 (mesoderm posterior bHLH transcription factor 1)
- Robo1 (roundabout guidance receptor 1)
- Bmp4 (bone morphogenetic protein 4)
- Bmp2 (bone morphogenetic protein 2)
- Robo2 (roundabout guidance receptor 2)
- Pou5f1 (POU class 5 homeobox 1)
